Organism: Bos taurus
Source: Gene Ontology annotations
Aspect: molecular function
Evidence codes: IDA direct assay; IEA electronic annotation; ISS sequence or structural similarity

Genes annotated directly (5):
- PRKCA (protein kinase C alpha): enables, IDA PMID:8900209; IEA
- PRKCB (protein kinase C beta): enables, ISS; IEA
- PRKCD (protein kinase C delta): enables, IEA
- PRKCE (protein kinase C epsilon): enables, IEA
- PRKCG (protein kinase C gamma): enables, IEA

GO term: calcium,diacylglycerol-dependent serine/threonine kinase activity
Calcium-dependent catalysis of the reaction: ATP + a protein = ADP + a phosphoprotein. This reaction is activated in the presence of diacylglycerol and calcium.
Identifier: GO:0004698
Synonyms: calcium-dependent PKC activity; conventional protein kinase C activity
Parent terms: is a diacylglycerol-dependent serine/threonine kinase activity; is a calcium-dependent protein serine/threonine kinase activity
